Organism: Rattus norvegicus
Source: Gene Ontology annotations
Aspect: biological process
Evidence codes: IBA biological aspect of ancestor; IDA direct assay; IEA electronic annotation; IGI genetic interaction; IMP mutant phenotype; ISO sequence orthology; ISS sequence or structural similarity

Genes annotated directly (37):
- Adcyap1 (adenylate cyclase activating polypeptide 1): involved in, IDA PMID:16888221
- Adora2b (adenosine A2B receptor): acts upstream of or within, ISO | involved in, IMP PMID:26385692
- Akirin2 (akirin 2): acts upstream of or within, ISO | involved in, ISS; ISO
- Btk (Bruton tyrosine kinase): involved in, IMP PMID:28352114
- Card9 (caspase recruitment domain family, member 9): acts upstream of or within, ISO | involved in, ISS; IEA; ISO
- Ccn1 (cellular communication network factor 1): involved in, IMP PMID:27653023
- Ccr5 (C-C motif chemokine receptor 5): involved in, IMP PMID:16790532
- Crhr2 (corticotropin releasing hormone receptor 2): involved in, IMP PMID:19211730
- ENSRNOG00000065699: involved in, IBA
- Ereg (epiregulin): involved in, ISS; IEA; ISO
- F2rl1 (F2R like trypsin receptor 1): involved in, ISS; IEA; ISO
- Grk2 (G protein-coupled receptor kinase 2): involved in, IMP PMID:28193640
- Hmgb1 (high mobility group box 1): involved in, IDA PMID:10952726; IMP PMID:22514737; IEA; ISO
- Hspd1 (heat shock protein family D (Hsp60) member 1): involved in, IMP PMID:23447644; IBA; ISO
- Hspd1l1 (heat shock protein family D (Hsp60) member 1 like 1): involved in, IBA
- Ifng (interferon gamma): acts upstream of or within, ISO | involved in, ISO
- Il1a (interleukin 1 alpha): acts upstream of, IMP (occurs in colon) PMID:31172560 | involved in, IMP PMID:17621543
- Il1b (interleukin 1 beta): acts upstream of or within, ISO | involved in, IDA PMID:15671867; IEA; ISO
- Il33 (interleukin 33): acts upstream of, ISO | acts upstream of or within, ISO | involved in, ISO
- Lep (leptin): involved in, ISS; IEA; ISO
- Mavs (mitochondrial antiviral signaling protein): acts upstream of or within, ISO | involved in, ISS; IEA; ISO
- Mir23a (microRNA 23a): involved in, IMP PMID:33403590
- Nucleolin (nucleolin multifunctional protein): involved in, IMP PMID:21309751
- Ptafr (platelet-activating factor receptor): involved in, IMP PMID:11779582
- Pten (phosphatase and tensin homolog): involved in, IMP PMID:30783439
- Ptger2 (prostaglandin E receptor 2): involved in, IDA PMID:15560120
- Rela (RELA proto-oncogene, NF-kB subunit): acts upstream of, ISO | involved in, ISO
- Stat3 (signal transducer and activator of transcription 3): acts upstream of, IGI with Tnf (occurs in brain pericyte; has input Il6) PMID:29702085
- Tgfb1 (transforming growth factor, beta 1): acts upstream of, ISO | involved in, IEA; ISO
- Tlr2 (toll-like receptor 2): acts upstream of or within, ISO | involved in, ISO
- Tlr4 (toll-like receptor 4): acts upstream of or within, ISO | involved in, ISO
- Tlr9 (toll-like receptor 9): involved in, IBA; IEA; ISO
- Tnf (tumor necrosis factor): acts upstream of or within, IDA (occurs in brain pericyte; has input Il6) PMID:29702085; ISO | involved in, IMP PMID:10454827; IEA; ISO
- Tnfsf9 (TNF superfamily member 9): involved in, IDA PMID:18687212
- Tslp (thymic stromal lymphopoietin): involved in, IBA; ISO
- Ucn (urocortin): involved in, IDA PMID:12746280
- Vegfd (vascular endothelial growth factor D): involved in, IMP PMID:17404025

Genes annotated directly: involved in, IEA (9):
- Hmgb1l5 (high mobility group box 1 like 5)
- LOC134483981 (high mobility group protein B1-like)
- AABR07035218.1
- LOC134485624 (high mobility group protein B1-like)
- Hmgb1l1 (high mobility group box 1 like 1)
- Hmgb1l2 (high mobility group box 1 like 2)
- LOC134478941 (high mobility group protein B1-like)
- LOC108350839 (high mobility group protein B1-like)
- Hmgb1l3 (high mobility group box 1 like 3)

Genes annotated directly: involved in, ISO (40):
Ager, Aif1, Arid5a, Bsg, C1qtnf4, Cd74, Clec7a, Defb25, Il17a, Il17d, Il17ra, Il1rap, Il6, Il6r, Laptm5, Lbp, Lgals5, Lilra5, Lpl, Mapk13, Mir144, Mir92a1, Mir92a2, Nlrp10, Plcg2,
Pou2f2, Rab7b, Scimp, Selenok, Setd4, Sphk2, Syk, Ticam2, Tirap, Tut4, Twist1, Tyrobp, Wnt5a, Xbp1, Zbtb20

Genes annotated directly: involved in, ISS; ISO (4):
F2r Arhgef2 Nos2 Hyal2

Genes annotated directly: acts upstream of or within, ISO | involved in, IEA; ISO (4):
Nod2, Myd88, Ripk2, Tlr3

Genes annotated directly: involved in, IEA; ISO (16):
- Trpv4 (transient receptor potential cation channel, subfamily V, member 4)
- Il17rc (interleukin 17 receptor C)
- Rig1 (RNA sensor RIG-1)
- Pou2af1 (POU class 2 homeobox associating factor 1)
- Tnfsf4 (TNF superfamily member 4)
- Pycard (PYD and CARD domain containing)
- Il17f (interleukin 17F)
- Tlr1 (toll-like receptor 1)
- App (amyloid beta precursor protein)
- Cyba (cytochrome b-245 alpha chain)
- Isl1 (ISL LIM homeobox 1)
- Inava (innate immunity activator)
- Il16 (interleukin 16)
- Ifih1 (interferon induced with helicase C domain 1)
- Dhx35 (DEAH-box helicase 35)
- Dhx9 (DExH-box helicase 9)

Genes annotated directly: acts upstream of or within, ISO (16):
- Il36a (interleukin 36, alpha)
- P2rx7 (purinergic receptor P2X 7)
- Cd36 (CD36 molecule)
- Unc93b1 (unc-93B1 regulator of TLR signaling)
- Tbc1d23 (TBC1 domain family, member 23)
- Tlr7 (toll-like receptor 7)
- Traf6 (TNF receptor associated factor 6)
- Il36b (interleukin 36, beta)
- Nod1 (nucleotide-binding oligomerization domain containing 1)
- Fcer1g (Fc epsilon receptor Ig)
- Il36g (interleukin 36, gamma)
- Il1rl2 (interleukin 1 receptor-like 2)
- Cd36l1 (CD36 molecule like 1)
- LOC134486712 (platelet glycoprotein 4-like)
- Ticam1 (TIR domain containing adaptor molecule 1)
- Spon2 (spondin 2)

GO term: positive regulation of interleukin-6 production
Any process that activates or increases the frequency, rate, or extent of interleukin-6 production.
Identifier: GO:0032755
Synonyms: positive regulation of IL-6 production; up regulation of interleukin-6 production; up-regulation of interleukin-6 production; upregulation of interleukin-6 production
Parent terms: is a positive regulation of cytokine production; is a regulation of interleukin-6 production
Regulates: positively regulates interleukin-6 production
